Daucus carota subsp. sativus: curated Gene Ontology annotations
Source: UniProt-GOA
Evidence codes: IDA direct assay

nuclear lamina (cellular component, GO:0005652)
- NMCP1 (Nuclear matrix constituent protein 1): located in, IDA PMID:9141634

nuclear matrix (cellular component, GO:0016363)
- NMCP1: located in, IDA PMID:9141634
